Set: Intravenous Immunoglobulin
Species: Homo sapiens
Database: Harmonizome dataset DrugBank Drug Targets
Link: http://www.drugbank.ca/drugs/DB00028
Set type: drug
Association: protein-drug associations by manual literature curation
Measurement: association by literature curation

Genes (11):
- C3 (complement C3)
- C4A (complement C4A (Chido/Rodgers blood group))
- C4B (complement C4B (Chido/Rodgers blood group))
- C5 (complement C5)
- FCGR1A (Fc gamma receptor Ia)
- FCGR1BP (Fc gamma receptor Ib, pseudogene)
- FCGR2A (Fc gamma receptor IIa)
- FCGR2B (Fc gamma receptor IIb)
- FCGR2C (Fc gamma receptor IIc (gene/pseudogene))
- FCGR3A (Fc gamma receptor IIIa)
- FCGR3B (Fc gamma receptor IIIb)
